Disease: Myopia 6
Species: Homo sapiens
Database: Rat Genome Database disease ontology annotations
Identifier: DOID:9004853
Synonyms: Myopia, susceptibility to; MYP6
Parent terms: is a myopia
Evidence codes: EXP inferred from experiment; IAGP association of genotype and phenotype

Genes annotated directly (1):
- SCO2 (synthesis of cytochrome C oxidase 2): EXP from CTD; IAGP from OMIM
